Organism: Homo sapiens
Source: Harmonizome dataset HuGE Navigator Gene-Phenotype Associations
Set type: phenotype
Association: gene-phenotype associations by automated GWAS curation
Measurement: genetic association by text-mining

Genes (7):
- ABCB1 (ATP binding cassette subfamily B member 1)
- CYP3A4 (cytochrome P450 family 3 subfamily A member 4)
- CYP3A5 (cytochrome P450 family 3 subfamily A member 5)
- EDN1 (endothelin 1)
- IL6 (interleukin 6)
- MMP2 (matrix metallopeptidase 2)
- SLCO1B3 (solute carrier organic anion transporter family member 1B3)

Set: Lymphoma, T-Cell, Cutaneous
